Extramedullary hematopoiesis
Homo sapiens, Human Phenotype Ontology gene annotations

The process of hematopoiesis occurring outside of the bone marrow (in the liver, thymus, and spleen) in the postnatal organisms.

Identifier: HP:0001978
Parent terms: is a Abnormality of blood and blood-forming tissues

Genes with this phenotype in their diseases (21):
- AKR1D1 (aldo-keto reductase family 1 member D1): Congenital bile acid synthesis defect type 2 (ORPHA:79303, frequent)
- ANK1 (ankyrin 1): Hereditary spherocytosis (ORPHA:822, occasional)
- CA2 (carbonic anhydrase 2): autosomal recessive osteopetrosis 3 (OMIM:259730)
- CALR (calreticulin): myelofibrosis (OMIM:254450, 2/2); Primary myelofibrosis (ORPHA:824, occasional)
- EPB42 (erythrocyte membrane protein band 4.2): Hereditary spherocytosis (ORPHA:822, occasional)
- FERMT3 (FERM domain containing kindlin 3): leukocyte adhesion deficiency 3 (OMIM:612840, very rare)
- FGFR2 (fibroblast growth factor receptor 2): FGFR2-related bent bone dysplasia (ORPHA:313855, very frequent)
- HBB (hemoglobin subunit beta): Beta-thalassemia intermedia (ORPHA:231222, frequent); Unstable beta globin chain variant disease (ORPHA:231226, frequent); Beta-thalassemia major (ORPHA:231214, frequent)
- JAK2 (Janus kinase 2): myelofibrosis (OMIM:254450, 2/2); Primary myelofibrosis (ORPHA:824, occasional)
- LARS2 (leucyl-tRNA synthetase 2, mitochondrial): hydrops-lactic acidosis-sideroblastic anemia-multisystemic failure syndrome (OMIM:617021, 1/1)
- MPL (MPL proto-oncogene, thrombopoietin receptor): myelofibrosis (OMIM:254450, 2/2); Primary myelofibrosis (ORPHA:824, occasional)
- OSTM1 (osteoclastogenesis associated transmembrane protein 1): autosomal recessive osteopetrosis 5 (OMIM:259720)
- RBM10 (RNA binding motif protein 10): TARP syndrome (ORPHA:2886, occasional)
- RBSN (rabenosyn, RAB effector): congenital myelofibrosis with anemia, neutropenia, developmental delay, and ocular abnormalities (OMIM:620939, 2/2)
- SH2B3 (SH2B adaptor protein 3): myelofibrosis (OMIM:254450, 2/2)
- SLC4A1 (solute carrier family 4 member 1 (Diego blood group)): Hereditary spherocytosis (ORPHA:822, occasional)
- SPTA1 (spectrin alpha, erythrocytic 1): Hereditary spherocytosis (ORPHA:822, occasional)
- SPTB (spectrin beta, erythrocytic): Hereditary spherocytosis (ORPHA:822, occasional)
- TET2 (tet methylcytosine dioxygenase 2): Primary myelofibrosis (ORPHA:824, occasional)
- TNFSF11 (TNF superfamily member 11): autosomal recessive osteopetrosis 2 (OMIM:259710)
- VPS45 (vacuolar protein sorting 45 homolog): congenital neutropenia-myelofibrosis-nephromegaly syndrome (OMIM:615285, 5/5)
